Set: CARBOHYDRATE METABOLIC DISORDER
Species: Homo sapiens
Database: Enrichr library Jensen DISEASES Experimental 2025
Set type: genes associated with a disease
Resource: http://diseases.jensenlab.org/

Genes (153):
TCF7L2, PAM, OR5V1, HLA-DQA2, JAZF1, CEBPG, C4orf50, UBE2E2, IGF2BP2, GTF3C2, HNF4A, TMEM59L, KCNQ1, GCKR, NUCB2, OR12D3, INS, RREB1, IFT172, ADAMTSL1, CUX2, ZNF513, ZNF512, CRLF1, FBXO46,
MED30, HACD2, ARAP1, CAGE1, HEPN1, RBM6, ADCY5, ROBO3, TAX1BP1, MSANTD2, G6PC2, PCSK1, HLA-DQA1, TIGAR, DNAJC5G, SSR1, SLC30A3, GPR4, IL2RA, HIPK1, NRBP1, OR11A1, ABCB11, GPAT4, NCR3LG1,
RAE1, TRIM54, SNRPD2, CAMKV, EIF2B4, SNX17, PSMB8, PPIF, SLC30A8, PDE2A, AP4B1, NOSTRIN, DDX52, PEPD, SPC25, HMGA2, RPL39L, BCL2L15, PPM1G, CDKAL1, DMRTA1, PFKFB3, ANO4, FNDC4, TTPAL,
JAKMIP1, NKX6-3, STARD10, SLC67A1, PHTF1, RSBN1, HLA-DQB2, CDKN1C, WFS1, IGF2, DCLRE1B, KRTCAP3, BMP7, COMP, RPGRIP1L, MST1R, TRAIP, CCDC15, RBM17, ST6GAL1, ANK1, SPRY2, PHETA1, OR14J1, E2F3,
SPO11, MARCHF5, GIN1, FTO, KLHL26, TLE1, HNF1B, CCND2, IDE, THADA, R3HDML, OR12D2, FAT3, QPCTL, ZMIZ1, ROBO4, TAP2, PPP2R2C, RBM5, PTPN22, GAS2L3, MON1A, EML2, CEBPA, ABCC8,
GIPR, SAXO1, OPA3, PAX7, OR2H1, KCNJ11, TH, UCN, FGF23, ANKH, SERINC3, MPV17, OR10C1, PLEKHH2, OTULIN, CRTC1, MTNR1B, C1GALT1C1L, HLA-DRB1, SEC22A, TAS1R2, RBM38, INS-IGF2, SH2B3, ATXN2,
HEPACAM, ADIPOQ, HLA-DOB
